Structure: hindlimb digit 1 metatarsal
Species: Mus musculus
Database: Alliance of Genome Resources curated wild-type expression
Identifier: EMAPA:19123
Parent terms: is a metatarsal bone; part of hindlimb digit 1
Aspect: anatomical structure

Genes expressed here (84):
- Abtb2 (ankyrin repeat and BTB domain containing 2): (TS23, RNA in situ) PMID:21267068
- Acot6 (acyl-CoA thioesterase 6): (TS23, RNA in situ) PMID:21267068
- Bmp3 (bone morphogenetic protein 3): (TS23, RNA in situ) PMID:21267068
- Ccn2 (cellular communication network factor 2): (TS23, RNA in situ) PMID:21267068
- Chad (chondroadherin): (TS23, RNA in situ) PMID:21267068
- Chst15 (carbohydrate sulfotransferase 15): (TS23, RNA in situ) PMID:21267068
- Col15a1 (collagen, type XV, alpha 1): (TS23, RNA in situ) PMID:21267068
- Col19a1 (collagen, type XIX, alpha 1): (TS23, RNA in situ) PMID:21267068
- Col9a1 (collagen, type IX, alpha 1): (TS23, RNA in situ) PMID:21267068
- Cthrc1 (collagen triple helix repeat containing 1): (TS23, RNA in situ) PMID:21267068
- Cytl1 (cytokine-like 1): (TS23, RNA in situ) PMID:21267068
- Eme1 (essential meiotic structure-specific endonuclease 1): (TS23, RNA in situ) PMID:21267068
- Epha7 (Eph receptor A7): (TS23, RNA in situ) PMID:21267068
- Erg (ETS transcription factor): (TS23, RNA in situ) PMID:21267068
- Extl1 (exostosin-like glycosyltransferase 1): (TS23, RNA in situ) PMID:21267068
- Fat3 (FAT atypical cadherin 3): (TS23, RNA in situ) PMID:21267068
- Fgfrl1 (fibroblast growth factor receptor-like 1): (TS23, RNA in situ) PMID:21267068
- Fkbp9 (FK506 binding protein 9): (TS23, RNA in situ) PMID:21267068
- Flnb (filamin, beta): (TS23, RNA in situ) PMID:21267068
- Fmod (fibromodulin): (TS23, RNA in situ) PMID:21267068
- Foxc2 (forkhead box C2): (TS23, RNA in situ) PMID:21267068
- Foxp1 (forkhead box P1): (TS23, RNA in situ) PMID:21267068
- Foxp2 (forkhead box P2): (TS23, RNA in situ) PMID:21267068
- Fry (FRY microtubule binding protein): (TS23, RNA in situ) PMID:21267068
- Fzd9 (frizzled class receptor 9): (TS23, RNA in situ) PMID:21267068
- Gale (galactose-4-epimerase, UDP): (TS23, RNA in situ) PMID:21267068
- Gli1 (GLI-Kruppel family member GLI1): (TS23, RNA in situ) PMID:21267068
- Gstt3 (glutathione S-transferase, theta 3): (TS23, RNA in situ) PMID:21267068
- H2-T22 (histocompatibility 2, T region locus 22): (TS23, RNA in situ) PMID:21267068
- Haus4 (HAUS augmin-like complex, subunit 4): (TS23, RNA in situ) PMID:21267068
- Hes1 (hes family bHLH transcription factor 1): (TS23, RNA in situ) PMID:21267068
- Hip1r (huntingtin interacting protein 1 related): (TS23, RNA in situ) PMID:21267068
- Hmga2 (high mobility group AT-hook 2): (TS23, RNA in situ) PMID:21267068
- Hoxd13 (homeobox D13): (TS23, RNA in situ) PMID:21267068
- Hs3st1 (heparan sulfate (glucosamine) 3-O-sulfotransferase 1): (TS23, RNA in situ) PMID:21267068
- Hs3st3a1 (heparan sulfate (glucosamine) 3-O-sulfotransferase 3A1): (TS23, RNA in situ) PMID:21267068
- Hs6st2 (heparan sulfate 6-O-sulfotransferase 2): (TS23, RNA in situ) PMID:21267068
- Htra1 (HtrA serine peptidase 1): (TS23, RNA in situ) PMID:21267068
- Ihh (Indian hedgehog): (TS23, RNA in situ) PMID:21267068
- Irx1 (Iroquois homeobox 1): (TS23, RNA in situ) PMID:21267068
- Irx2 (Iroquois homeobox 2): (TS23, RNA in situ) PMID:21267068
- Jun (Jun proto-oncogene, AP-1 transcription factor subunit): (TS23, RNA in situ) PMID:21267068
- Loxl3 (lysyl oxidase-like 3): (TS23, RNA in situ) PMID:21267068
- Matn3 (matrilin 3): (TS23, RNA in situ) PMID:21267068
- Mef2c (myocyte enhancer factor 2C): (TS23, RNA in situ) PMID:21267068
- Mir140 (microRNA 140): (TS23, RNA in situ) PMID:21267068
- Mir292 (microRNA 292): (TS23, RNA in situ) PMID:21267068
- Mllt3 (myeloid/lymphoid or mixed-lineage leukemia; translocated to, 3): (TS23, RNA in situ) PMID:21267068
- Mn1 (Mn1 proto-oncogene, transcriptional regulator): (TS23, RNA in situ) PMID:21267068
- Mtss2 (MTSS I-BAR domain containing 2): (TS23, RNA in situ) PMID:21267068
- Mycl (Mycl proto-oncogene, bHLH transcription factor): (TS23, RNA in situ) PMID:21267068
- Ncmap (noncompact myelin associated protein): (TS23, RNA in situ) PMID:21267068
- Nr2f2 (nuclear receptor subfamily 2, group F, member 2): (TS23, RNA in situ) PMID:21267068
- Olfml2b (olfactomedin-like 2B): (TS23, RNA in situ) PMID:21267068
- P4ha3 (procollagen-proline, 2-oxoglutarate 4-dioxygenase (proline 4-hydroxylase), alpha polypeptide III): (TS23, RNA in situ) PMID:21267068
- Pamr1 (peptidase domain containing associated with muscle regeneration 1): (TS23, RNA in situ) PMID:21267068
- Plcd1 (phospholipase C, delta 1): (TS23, RNA in situ) PMID:21267068
- Prickle1 (prickle planar cell polarity protein 1): (TS23, RNA in situ) PMID:21267068
- Rab11fip4 (RAB11 family interacting protein 4 (class II)): (TS23, RNA in situ) PMID:21267068
- Rarg (retinoic acid receptor, gamma): (TS23, RNA in situ) PMID:21267068
- Robo1 (roundabout guidance receptor 1): (TS23, RNA in situ) PMID:21267068
- Runx1 (runt related transcription factor 1): (TS23, RNA in situ) PMID:21267068
- Runx2 (runt related transcription factor 2): (TS23, RNA in situ) PMID:21267068
- Runx3 (runt related transcription factor 3): (TS23, RNA in situ) PMID:21267068
- Scrg1 (scrapie responsive gene 1): (TS23, RNA in situ) PMID:21267068
- Scx (scleraxis scleraxis bHLH transcription factor): (TS23, RNA in situ) PMID:21267068
- Sdc4 (syndecan 4): (TS23, RNA in situ) PMID:21267068
- Serpine2 (serine (or cysteine) peptidase inhibitor, clade E, member 2): (TS23, RNA in situ) PMID:21267068
- Slc26a2 (solute carrier family 26 (sulfate transporter), member 2): (TS23, RNA in situ) PMID:21267068
- Slc35e3 (solute carrier family 35, member E3): (TS23, RNA in situ) PMID:21267068
- Smoc1 (SPARC related modular calcium binding 1): (TS23, RNA in situ) PMID:21267068
- Sox8 (SRY (sex determining region Y)-box 8): (TS23, RNA in situ) PMID:21267068
- Stat3 (signal transducer and activator of transcription 3): (TS23, RNA in situ) PMID:21267068
- Tgfbi (transforming growth factor, beta induced): (TS23, RNA in situ) PMID:21267068
- Thbd (thrombomodulin): (TS23, RNA in situ) PMID:21267068
- Thsd4 (thrombospondin, type I, domain containing 4): (TS23, RNA in situ) PMID:21267068
- Tox (thymocyte selection-associated high mobility group box): (TS23, RNA in situ) PMID:21267068
- Unc5a (unc-5 netrin receptor A): (TS23, RNA in situ) PMID:21267068
- Wnk4 (WNK lysine deficient protein kinase 4): (TS23, RNA in situ) PMID:21267068
- Wwp2 (WW domain containing E3 ubiquitin protein ligase 2): (TS23, RNA in situ) PMID:21267068
- Zfhx3 (zinc finger homeobox 3): (TS23, RNA in situ) PMID:21267068
- Zfp469 (zinc finger protein 469): (TS23, RNA in situ) PMID:21267068
- Zim1 (zinc finger, imprinted 1): (TS23, RNA in situ) PMID:21267068
- Zscan26 (zinc finger and SCAN domain containing 26): (TS23, RNA in situ) PMID:21267068
